Organism: Drosophila melanogaster
Source: Gene Ontology annotations
Aspect: biological process
Evidence codes: IMP mutant phenotype

Genes annotated directly (5):
- Pdcd4 (Programmed cell death 4): involved in, IMP PMID:22252300
- CycA (Cyclin A): involved in, IMP PMID:28484036
- bru1 (bruno 1): involved in, IMP PMID:24120347
- bam (bag of marbles): involved in, IMP PMID:28484036
- otu (ovarian tumor): involved in, IMP PMID:28484036

GO term: positive regulation of stem cell differentiation
Any process that activates or increases the frequency, rate or extent of stem cell differentiation.
Identifier: GO:2000738
Parent terms: is a positive regulation of cell differentiation; is a regulation of stem cell differentiation
Regulates: positively regulates stem cell differentiation
